Organism: Homo sapiens
Source: Human Phenotype Ontology gene annotations

Genes with this phenotype in their diseases (25):
- ABCC6 (ATP binding cassette subfamily C member 6): Generalized arterial calcification of infancy (ORPHA:51608, occasional)
- ACVR1 (activin A receptor type 1): Fibrodysplasia ossificans progressiva (ORPHA:337, very frequent)
- CHD4 (chromodomain helicase DNA binding protein 4): Sifrim-Hitz-Weiss syndrome (OMIM:617159, 2/5)
- CHRNG (cholinergic receptor nicotinic gamma subunit): autosomal recessive multiple pterygium syndrome (OMIM:265000)
- COL2A1 (collagen type II alpha 1 chain): Kniest dysplasia (ORPHA:485, occasional)
- DCC (DCC netrin 1 receptor): Familial congenital mirror movements (ORPHA:238722, very rare)
- DKK1 (dickkopf Wnt signaling pathway inhibitor 1): Arnold-Chiari malformation type I (ORPHA:268882, frequent)
- DNAL4 (dynein axonemal light chain 4): Familial congenital mirror movements (ORPHA:238722, very rare)
- ENPP1 (ectonucleotide pyrophosphatase/phosphodiesterase 1): Generalized arterial calcification of infancy (ORPHA:51608, occasional)
- FANCI (FA complementation group I): Fanconi anemia complementation group I (OMIM:609053, 2/3)
- FEM1B (fem-1 homolog B): neurodevelopmental disorder with behavioral, ear, and skeletal abnormalities (OMIM:621263, 1/5)
- FLNA (filamin A): frontometaphyseal dysplasia 1 (OMIM:305620); Frontometaphyseal dysplasia (ORPHA:1826, frequent)
- FLNB (filamin B): atelosteogenesis type I (OMIM:108720)
- IL1RN (interleukin 1 receptor antagonist): sterile multifocal osteomyelitis with periostitis and pustulosis (OMIM:612852, 4/8)
- KDM6B (lysine demethylase 6B): neurodevelopmental disorder with coarse facies and mild distal skeletal abnormalities (OMIM:618505, 1/1)
- MAP3K7 (mitogen-activated protein kinase kinase kinase 7): frontometaphyseal dysplasia 2 (OMIM:617137, 9/15); Frontometaphyseal dysplasia (ORPHA:1826, frequent); cardiospondylocarpofacial syndrome (OMIM:157800, 5/5)
- MEOX1 (mesenchyme homeobox 1): Klippel-Feil syndrome 2, autosomal recessive (OMIM:214300)
- MYH3 (myosin heavy chain 3): contractures, pterygia, and variable skeletal fusions syndrome 1B (OMIM:618469, 4/10)
- NOG (noggin): Stapes Ankylosis with Broad Thumbs and Toes (OMIM:184460, 2/5)
- NTN1 (netrin 1): Familial congenital mirror movements (ORPHA:238722, very rare)
- PUF60 (poly(U) binding splicing factor 60): Intellectual disability-cardiac anomalies-short stature-joint laxity syndrome (ORPHA:508498, occasional)
- RAD51 (RAD51 recombinase): Familial congenital mirror movements (ORPHA:238722, very rare)
- RBM8A (RNA binding motif protein 8A): Thrombocytopenia-absent radius syndrome (ORPHA:3320, occasional); thrombocytopenia-absent radius syndrome (OMIM:274000, occasional)
- SALL4 (spalt like transcription factor 4): Duane-radial ray syndrome (OMIM:607323, 1/13)
- WBP11 (WW domain binding protein 11): vertebral, cardiac, tracheoesophageal, renal, and limb defects (OMIM:619227, 2/6)

Further genes annotated to more specific terms (11):
- AEBP1 (AE binding protein 1)
- GDF3 (growth differentiation factor 3)
- ASH1L (ASH1 like histone lysine methyltransferase)
- TBX5 (T-box transcription factor 5)
- CDH11 (cadherin 11)
- FGFR2 (fibroblast growth factor receptor 2)
- PLOD2 (procollagen-lysine,2-oxoglutarate 5-dioxygenase 2)
- GDF6 (growth differentiation factor 6)
- AFF4 (ALF transcription elongation factor 4)
- ASXL2 (ASXL transcriptional regulator 2)
- MYO18B (myosin XVIIIB)

Phenotype: Fused cervical vertebrae
A congenital anomaly characterized by a joining (fusion) of two or more cervical vertebral bodies with one another.
Identifier: HP:0002949
Synonyms: Cervical spine fusion; Cervical vertebral fusion; Fused neck; Fusion of cervical vertebrae
Parent terms: is a Vertebral fusion
Child terms with annotated genes: Cervical C2/C3 vertebral fusion (12); Cervical C5/C6 vertebrae fusion (2); Progressive cervical vertebral spine fusion (1); Cervical C3/C4 vertebral fusion (1); Cervical C6/C7 vertebrae fusion (3)
